Organism: Homo sapiens
Source: miEAA, NPInter precursor

microRNAs (7):
- hsa-mir-181c
- hsa-mir-181d
- hsa-mir-206
- hsa-mir-32
- hsa-mir-320a
- hsa-mir-421
- hsa-mir-6766

microRNA set: NONHSAG047500
